Organism: Rattus norvegicus
Source: Rat Genome Database disease ontology annotations
Evidence codes: ISO sequence orthology

Genes annotated directly (1):
- Atp6v0a2 (ATPase H+ transporting V0 subunit a2): ISO from OMIM; ISO from CTD PMID:18157129; ISO from ClinVar PMID:18157129

Disease: wrinkly skin syndrome
A syndrome characterized by sagging or wrinkly skin, reduced skin elasticity, delayed closure of the fontanel, typically mild developmental delay, and variable other skeletal, neurological and facial features that has material basis in homozygous or compound heterozygous mutation in the ATP6V0A2 gene on chromosome 12q24.31.
Identifier: DOID:0112171
Synonyms: WSS
Parent terms: is a autosomal recessive disease; is a syndrome; is a cutis laxa
